response to water
Drosophila melanogaster, Gene Ontology annotations

Any process that results in a change in state or activity of a cell or an organism (in terms of movement, secretion, enzyme production, gene expression, etc.) as a result of a stimulus reflecting the presence, absence, or concentration of water.

Identifier: GO:0009415
Synonyms: response to water stimulus
Parent terms: is a response to acid chemical; is a response to abiotic stimulus; is a response to oxygen-containing compound
Child terms with annotated genes: response to humidity (3); response to water deprivation (6); cellular response to water stimulus (2)
Aspect: biological process
Evidence codes: IDA direct assay

Genes annotated directly (2):
- Poxn (Pox neuro): involved in, IDA PMID:20445050
- ppk28 (pickpocket 28): involved in, IDA PMID:20445050

Further genes annotated to more specific terms (9):
adp, CapaR, Desi, ine, ITP, nan, Obp59a, TotA, wtrw
